regulation of nervous system development (GO:0051960)
Caenorhabditis elegans, WormEnrichr library GO Biological Process GeneRIF Predicted zscore

Set type: genes predicted for the term from their co-expression with genes already linked to it

Genes (200):
unc-80, nep-21, pde-4, trk-1, ptl-1, unc-14, dgk-5, fln-2, vab-3, arcp-1, F26F12.3, F28E10.1, rbf-1, mapk-15, atgp-1, unc-73, mfsd-6, unc-18, madd-2, dgk-1, klp-4, egl-8, rpi-2, unc-36, syd-1,
gpb-1, gpa-7, che-12, rhgf-1, myrf-2, dys-1, tba-5, pitp-1, rgs-6, unc-16, unc-10, fmil-1, jph-1, egl-2, unc-1, dep-1, exp-2, ccb-1, daf-3, klc-2, toe-4, lrch-1, F54E4.3, sma-9, unc-104,
cdh-1, unc-103, lin-59, ZK287.1, C29H12.6, slo-1, cest-19, lad-2, B0198.3, abts-3, unc-9, qui-1, fmi-1, frm-8, kin-1, olrn-1, ddr-2, plc-1, Y73F8A.5, tub-2, zfh-2, T13H5.1, Y64G10A.7, ptp-3, camt-1,
K09F5.6, shn-1, kpc-1, gbb-1, rpm-1, ldb-1, nep-11, gar-2, ZK265.7, tax-6, rbc-1, jip-1, spv-1, cdka-1, unc-77, gogo-1, inx-1, unc-51, pde-1, spc-1, wdfy-3, nlr-1, ilcr-1, Y39G10AR.11, bug-1,
dmsr-8, frm-3, acy-1, marc-5, rig-1, rpy-1, syg-2, tpa-1, lin-17, DH11.5, sad-1, hda-4, bam-2, zag-1, gpcp-1, twk-2, rimb-1, unc-43, lev-10, Y43F8C.3, F32B5.7, mig-38, H10E21.5, sipa-1, pag-3,
magi-1, nhr-1, cla-1, max-1, madd-4, seb-3, unc-44, unc-53, mig-39, F33G12.6, unc-64, F10E7.9, mpz-1, kin-29, sup-37, egl-10, Y54G2A.26, ida-1, hif-1, unc-79, K05F1.6, kcnl-1, che-3, daf-5, apa-2,
unc-31, cfi-1, egl-30, ncam-1, dyn-1, F54C8.6, lin-14, dip-2, T28D6.4, H11E01.3, cmk-1, dgk-3, F54G2.1, ckr-2, plx-2, rig-3, F25F8.1, nrx-1, ptp-1, unc-7, hlb-1, clip-1, W03G11.4, ctbp-1, nca-2,
cutl-26, lgc-39, unc-68, unc-70, unc-33, unc-41, jac-1, unc-13, unc-2, zoo-1, lin-2, gfrl-1, tag-278, cpna-5, gbb-2, syg-1, aex-3, miz-1, egl-19, jnk-1, ttx-1, dop-5, daf-19, exc-7, zfp-1
